RASSF2 (Homo sapiens): relations recorded in curated interaction databases

RASSF2 interacts with AKAP9 (IntAct/BioGRID) [PMID 24255178]; BIRC6 (IntAct/BioGRID) [PMID 24255178]; C1QBP (IntAct/BioGRID) [PMID 24255178]; CALML3 (IntAct/BioGRID) [PMID 24366813]; CALR (IntAct) [PMID 32814053]; CDK3 (BioGRID) [PMID 36736316]; CEP131 (IntAct/BioGRID) [PMID 24255178]; CNPY3 (BioGRID) [PMID 36966971]; COA7 (IntAct/BioGRID) [PMID 24255178]; DLST (IntAct) [PMID 32814053]; EMB (BioGRID) [PMID 33961781]; FMR1 (IntAct) [PMID 31413325]; GFAP (IntAct) [PMID 32814053]; HDAC6 (IntAct/BioGRID) [PMID 24255178]; HRAS (HPRD) [PMID 12732644]; HTT (IntAct) [PMID 32814053]; JAK2 (BioGRID) [PMID 36736316]; JPH3 (IntAct) [PMID 32814053]; KDM1A (IntAct/BioGRID) [PMID 23455924]; KRAS (IntAct/BioGRID/HPRD) [PMID 12732644]; MOB1A (IntAct/BioGRID) [PMID 24255178, 37536630]; MOB1B (IntAct/BioGRID) [PMID 24255178]; NEK7 (IntAct) [PMID 32814053]; NHLRC2 (BioGRID) [PMID 30397336]; NUAK1 (BioGRID) [PMID 36736316].
RASSF2 interacts with OFD1 (IntAct/BioGRID) [PMID 24255178]; OPTN (IntAct) [PMID 32814053]; PPP1R9A (IntAct/BioGRID) [PMID 26186194, 28514442, 33961781]; PPP3CA (IntAct/BioGRID) [PMID 26186194, 28514442]; PPP3CB (BioGRID) [PMID 26186194]; PPP3R1 (BioGRID) [PMID 33961781]; PRMT3 (IntAct/BioGRID) [PMID 23455924]; PRMT6 (IntAct/BioGRID) [PMID 23455924]; RASSF1 (IntAct/BioGRID) [PMID 20920251, 24981860]; RASSF3 (IntAct) [PMID 20920251]; RASSF5 (IntAct/BioGRID) [PMID 11857081, 20920251, 24981860, 25416956]; S100Z (IntAct/BioGRID) [PMID 32296183]; SAV1 (BioGRID) [PMID 24981860]; SFN (IntAct/BioGRID) [PMID 36931259]; SPRR2E (IntAct/BioGRID) [PMID 24366813]; STK3 (IntAct/BioGRID) [PMID 20562859, 20920251, 23455922, 24255178, 24366813, 24981860 and 8 more]; STK4 (IntAct/BioGRID) [PMID 20562859, 20920251, 23386615, 23455922, 24255178, 24366813 and 6 more]; SUV39H1 (IntAct/BioGRID) [PMID 23455924]; TAOK1 (BioGRID) [PMID 35271311]; TRIM67 (BioGRID) [PMID 36215168]; VIRMA (BioGRID) [PMID 29507755]; YWHAB (IntAct/BioGRID) [PMID 24255178]; YWHAE (IntAct/BioGRID) [PMID 24255178, 36931259]; YWHAG (IntAct/BioGRID) [PMID 24255178, 24366813, 28514442, 36931259]; YWHAH (IntAct/BioGRID) [PMID 24255178, 24366813, 36931259].
RASSF2 interacts with YWHAQ (IntAct/BioGRID) [PMID 24255178, 36931259]; YWHAZ (IntAct/BioGRID) [PMID 24255178].